# succinate metabolic process

Organism: Gallus gallus
Source: Gene Ontology annotations
Aspect: biological process
Evidence codes: IEA electronic annotation; ISS sequence or structural similarity

The chemical reactions and pathways involving succinate, also known as butanedioate or ethane dicarboxylate, the dianion of succinic acid. Succinate is an important intermediate in metabolism and a component of the TCA cycle.

Genes annotated directly (1):
- SDHA (succinate dehydrogenase complex flavoprotein subunit A): involved in, IEA; ISS

Further genes annotated to more specific terms (4):
ABAT ALDH1A1 GAD2 ALDH5A1

Identifier: GO:0006105
Synonyms: succinate metabolism
Parent terms: is a dicarboxylic acid metabolic process
Child terms with annotated genes: GABA shunt (4)
